# NR1D2 (nuclear receptor subfamily 1 group D member 2)

Organism: Homo sapiens
Source: ChEA3 tissue library, cervix
Content: genes co-expressed with the factor in samples of this tissue

Co-expressed genes (300):
RASSF8, BEND6, PCMTD1, C8orf48, RB1CC1, RHOQ, SOCS5, GTF2IP4, FAM8A1, GOPC, ADD3, DIXDC1, CYBRD1, RAB23, WDR26, PAM, TTC3, ZNF521, KLHL24, APPL2, C1S, WNT2, PRRX1, CCNG1, VAT1L,
SECISBP2L, DCN, COL24A1, CNRIP1, PROS1, HOXD12, TBCEL, SPHKAP, PKD2, MMP2, PCDHB3, TMOD1, RECK, HOXD13, ANGPTL2, TBC1D3E, CTSO, RP11-798K23.5, RCBTB1, KCNK2, SNAP91, COL1A2, PCDHA6, CCDC50, HEPH,
KCND2, TRIM2, MAP1A, SETD7, GPC6, USP9YP21, COL14A1, STON1, SNX9, PDGFRA, LUM, RND3, FHIP2A, CLIC4, STRADB, CPXM1, PCDHA3, FAM162B, NLGN1, FAM20A, PAMR1, CDO1, ZMAT4, BRINP1, OSBPL1A,
CTSK, PTGDR, GNA14, WT1, AKAP19, ZEB1, PXK, PCDHGB7, TPST1, RP11-703I16.3, HPSE2, FGF7, SERPINF1, MAN1A1, CXCL12, SPON2, PCDHGA12, TCEAL7, DOK5, PTGFR, C1R, PCDHGB4, HSPE1P26, CLMP, KCNT2,
ABCA6, PCDHB5, CALD1, SELENOP, CEMIP, UBE2D3P3, LRCH2, ODAD2, NIPAL2, POMC, PCDHA7, TGFB2, FAP, LRRN1, EMILIN1, MDFIC, PWWP3B, CATSPERT, CAMK1G, PCMTD2, METTL24, LOC100421166, MKX, PLPP4, RSPO1,
TMEM35A, GAS1, SH3PXD2B, OLFML3, DDR2, SLC2A10, MITF, RNF144A, MXRA8, HFM1, CCDC178, ADAM33, PCDHGA3, CDK19, RBMXP4, SLC40A1, LIMS4, TCAF1, REXO2, PRKAR1A, CTSF, TMEM200A, DCAF12L2, TCEAL2, SAP30L,
NDN, RANBP9, SGIP1, ZNF454, MAGEH1, AC026369.1, MTCL3, NEFM, SNX30, SMPDL3A, ANTXR1, CD248, XG, CTHRC1, PALLD, GSTA4, CNTNAP3P1, IL6ST, C1QTNF5, SLC2A12, EFEMP2, ABCA9, LL0XNC01-240C2.1, ZNF502, TBCK,
FMOD, PCDHGB2, CAPN6, TP53INP1, MASP1, PCDHGA11, RXFP1, RBM24, SPOCK1, H2BW2, PURG, BCL2L10, GNG8, SOBP, PLAAT5, PTN, TMEM132D, ANGPT1, FAM114A1, TIMP2, PCDHA8, LOX, FAM13B, TMEM252, UBL3,
MINDY3, TOP2B, RET, ZDHHC2, ATP5PBP5, HSPB6, ASAP3, HOXA13, CLDN23, KANK2, PDZRN3, MSTN, HHIPL1, MAPK10, RBFOX2, CLIP3, SERP2, RP11-578F21.10, TRPC3, LRFN5, PCDHB7, FAM131B, PCDHA2, SFRP1, NR0B1,
EDA2R, COL6A3, ISLR, MAP3K5, WIPI1, TMEM215, XPNPEP2, AMOT, KIDINS220, RAB9B, GRIA3, PGM5P4, MAGED4B, PBX1, PARVA, KIAA0232, RFX8, TMSB15A, TMEM204, AEBP1, ZC2HC1A, MAGED4, SERPING1, LEPR, AGTR1,
DPP4, CILK1, RP13-565O16.2, STMN2, RHOBTB3, GPRASP2, NAP1L3, BDH2, MRAS, COL6A2, C5orf24, HYDIN2, FNDC4, GOLGA6L5P, ZNF184, GPNMB, HGF, MIMS2, ASTN1, RBL2, TMEFF1, CNTN6, SEMA3C, SALL1, MDK,
NPR2, LRRC66, RP11-517P14.7, CORO2B, TMEM150C, CNTN4, SESN3, EPS8, LRRC17, NFATC4, GSC, HSD17B14, TMEM263, THBS2, PBXIP1, KCTD3, ACSS3, GNG12, ADAMTS7, ZMAT3, TMEM64, LRRN4CL, PDGFD, MFAP4, C14orf132
